GO term: leukotriene biosynthetic process
Species: Danio rerio
Database: Gene Ontology annotations
Description: The chemical reactions and pathways resulting in the formation of leukotriene, a pharmacologically active substance derived from a polyunsaturated fatty acid, such as arachidonic acid.
Identifier: GO:0019370
Synonyms: leukotriene anabolism; leukotriene biosynthesis; leukotriene formation; leukotriene synthesis
Parent terms: is a leukotriene metabolic process; is a icosanoid biosynthetic process
Child terms with annotated genes: leukotriene D4 biosynthetic process (1)
Aspect: biological process
Evidence codes: IBA biological aspect of ancestor

Genes annotated directly (2):
- alox5ap (arachidonate 5-lipoxygenase activating protein): involved in, IBA
- ltc4s (leukotriene C4 synthase): involved in, IBA

Further genes annotated to more specific terms (1):
ggt5a
